Organism: Macaca mulatta
Source: Gene Ontology annotations
Aspect: biological process
Evidence codes: IEA electronic annotation

Genes annotated directly (2):
- DRD2 (dopamine receptor D2): involved in, IEA
- SORL1 (sortilin related receptor 1): involved in, IEA

GO term: positive regulation of glial cell-derived neurotrophic factor production
Any process that activates or increases the frequency, rate or extent of glial cell-derived neurotrophic factor production.
Identifier: GO:1900168
Synonyms: positive regulation of GDNF production
Parent terms: is a positive regulation of cytokine production; is a regulation of glial cell-derived neurotrophic factor production
Regulates: positively regulates glial cell-derived neurotrophic factor production
